# asphyxiating thoracic dystrophy 1

Organism: Homo sapiens
Source: Alliance of Genome Resources disease annotations
Evidence codes: IEA electronic annotation

An asphyxiating thoracic dystrophy associated with variation in the region 15q13.

Associated genes (1):
- IFT140 (intraflagellar transport 140): implicated via orthology, IEA based on Ift140 (Mmu)

Identifier: DOID:0110085
Synonyms: asphyxiating thoracic chondrodystrophy; asphyxiating thoracic dysplasia; ATD1; chondroectodermal dysplasia-like syndrome; infantile thoracic dystrophy; short-rib thoracic dysplasia 1 with or without polydactyly
Parent terms: is a asphyxiating thoracic dystrophy; is a autosomal recessive disease; is a Ellis-Van Creveld syndrome
